# Cornelia de Lange syndrome

Organism: Homo sapiens
Source: Enrichr library Rare Diseases GeneRIF ARCHS4 Predictions
Set type: genes associated with a disease
Resource: https://www.ncbi.nlm.nih.gov/gene/about-generif

Genes (200):
ACIN1, ACTR2, ADAR, AFF4, AHCTF1, ANKRD17, ANLN, AP1G1, ARFGEF2, ARHGAP11A, ARHGAP35, ASCC3, ASPM, ASXL1, ATAD2, BAZ1B, BAZ2A, BCOR, BIRC6, BLTP2, BRD2, BUB1, BUB1B, CANX, CAPRIN1,
CBL, CDK12, CDK5RAP2, CENPF, CEP350, CHD4, CKAP5, CLTC, CNOT1, CREBBP, DDX17, DDX3X, DDX42, DHX15, DHX9, DICER1, DIDO1, DYNC1H1, EIF3A, EIF4B, EIF4G1, EIF4G2, EIF4G3, EP300, EP400,
ERBIN, FAM120A, FANCI, FUBP3, GCN1, GTF2I, GTF3C1, HCFC1, HDLBP, HEATR1, HECTD1, HERC2, HNRNPA2B1, HNRNPA3, HNRNPU, HNRNPUL1, HP1BP3, HUWE1, ICE1, ILF3, INCENP, IPO5, IPO7, KAT6A, KDM2A,
KDM3B, KDM5C, KIF11, KIF23, KIF4A, KIF5B, KMT2A, KMT2C, KPNB1, KTN1, LARP1, LMNB1, MACF1, MCM3AP, MDC1, MED13, MED13L, MEX3C, MIB1, MKI67, MTOR, MYH9, NCAPD2, NCAPD3, NCAPG,
NCAPG2, NCKAP1, NIPBL, NONO, NOTCH2, NR2C2, NSD1, NSD2, NUCKS1, NUFIP2, NUMA1, NUP153, NUP205, NUP98, OSBP, PANK3, PCM1, PCNT, PCNX1, PDS5A, PICALM, PIK3C2A, PIP5K1A, POGZ, POLE,
POLR2A, PPP4R3A, PRC1, PRKDC, PRPF8, PRRC2A, PRRC2B, PTAR1, PTPN11, RACGAP1, RAD23B, RALGAPB, RANBP2, RBM12, RCOR1, RIF1, RLIM, RNF169, SACS, SCAF8, SEC16A, SETD2, SF3B1, SFPQ, SIN3A,
SLK, SMARCC1, SMC1A, SMC2, SMC4, SMG1, SMG7, SNRNP200, SP1, SP3, SPEN, SRCAP, SRRM2, STRN, SUPT6H, SYNCRIP, TAOK1, TASOR2, TCF20, TEAD1, TJP1, TMPO, TNKS2, TNPO1, TOP2A,
TOPBP1, TPR, TPX2, TRAPPC10, TRIO, TRIP12, TRRAP, UBE3C, UBR4, UBR5, UBTF, UGGT1, USP24, USP34, WAPL, WDFY3, WDR26, WNK1, XPO1, XPOT, YLPM1, ZC3H11A, ZFP91, ZNF592, ZNF664
